Organism: Homo sapiens
Source: ChEA3 tissue library, adipose
Content: genes co-expressed with the factor in samples of this tissue

Co-expressed genes (300):
MGAT4A, RBL2, DENND11, CLEC2D, STAT5B, SPATA13, PRKCH, DENND2D, ST6GAL1, INTS6L, DDX17, GPRASP1, BTN3A1, KAT2B, CNOT6L, F11R, PHF10, GVINP1, SNX1, IL16, PRKCQ, CELF2, ZNF83, ZNF33A, DOCK8,
DCAF5, IKZF1, EFCAB14, ZMAT1, YTHDC1, GOLGA8B, NR2C2, PNISR, TMEM273, ETS1, NLRC3, OGT, GOLGA8N, EZH1, CEP68, GIMAP5, GPR174, DSG2, KLRF1, FBXO11, RCSD1, CD5, TRBC1, GIMAP2, TXK,
CEACAM21, BRD7, PCF11, RP11-327P2.7, EIF4E3, GIMAP7, STX16, OGA, RP11-488L18.4, HNRNPH1, RNPC3, EPB41L2, CNTRL, HP1BP3, CARD8, SORBS1, RNF38, LAX1, WAC, BCL11B, ABLIM1, CD2, LCK, SF3B1, ITGB7,
ITSN2, KLRB1, NKTR, MYSM1, KLF8, UBASH3A, TRGC1, DMTF1, GIMAP6, SOS2, AGO4, TIA1, CD247, NR1D2, KLF3, PCMTD1, TRBJ1-6, TRAT1, DCAF8, ITGAL, SH2D1A, CD46, P2RY10, PIK3CB, TRAF1,
HECA, IRAG2, CX3CR1, IL2RG, GHR, CCNT2, NLRP1, ACSS3, CCDC88C, PRF1, ADGRF5, ARGLU1, ATP8A1, KLRK1, ITK, PRPF38B, SIRPG, PRKAR2B, CCDC50, PCMTD2, ZNF204P, CAT, NME8, SLAMF6, RESF1,
ENPP4, CTB-133G6.1, WWP1, RBM26, ZRANB2, KLHL3, RASSF5, TBX21, LCP2, POGZ, ST8SIA4, AFDN, CRY2, DDX42, CD3D, ALDH2, RBM5, POLI, SRSF11, TRBJ1-5, PARM1, KLRC4, SLAMF1, KDR, FNBP4,
LUC7L3, CYTIP, TRBC2, PECAM1, EOMES, PTPRC, CTSW, SPARCL1, ERG, GNLY, SRSF5, FCRL6, DGKE, ACVR1C, TRBV19, N4BP2L1, FBXO3, CCDC146, CPED1, CERT1, SLC25A27, RGL4, FOXJ3, IL7R, ZC3H11A,
MAOA, RASSF3, ICOS, GIMAP8, GLCCI1, DDHD2, TLR4, TRAC, STX7, S1PR1, TAGAP, FOXO4, ANKRD29, FLI1, ZNF24, EPB41L4B, COL25A1, NHLRC3, FAM13A, HLA-E, USPL1, ANKRD10, TRAV13-1, RASA2, LY75,
SH3D19, MTURN, P2RY8, PRKCB, RALGPS1, BTLA, TXNIP, TIGIT, TRBV5-1, SPOCK2, AMIGO1, CTLA4, PALMD, RCOR3, LGALS8, PARP8, PPM1A, ARHGAP30, PLAC8, MARF1, TRBJ1-4, DPY19L2P1, SENP7, TRBV29-1, TRAV8-2,
RSRC2, HBP1, CD40LG, C11orf21, PRP4K, CD48, HCLS1, CLK1, ARHGAP25, FLT1, FAM107B, FCRL3, BCL2, ZAP70, GOLGA8A, MTUS1, IPCEF1, ZMYND11, INPP5D, MAN2A2, PLEKHH2, RSRP1, EPAS1, RP11-1094M14.8, TRBV20-1,
ARHGEF7, LRRC8C, MT-CYB, CREBRF, ECM2, CREBZF, TRAF3IP3, INPP4A, FMO2, ZDHHC17, RMND5A, SAP30L, TTC14, IL2RB, PDE7A, RASGRP2, DENND1C, KMT5B, GATAD1, GOLGA8J, KLF11, TRGV10, SIDT1, TRAV19, CD300LG,
ERCC5, ZNF224, CYLD, AFTPH, ERMN, CBX7, TRAV9-2, THEMIS, KIF21B, ZBTB14, GIMAP4, GPBP1, PREX2, ATG14, KDM7A, CYTH1, GNAI1, DTHD1, CD28, AGTPBP1, KLHL14, SUN1, SV2B, BCL2L2, ZC3H7A

Transcription factor: SATB1 (SATB homeobox 1)
